GO term: regulation of gene expression
Species: Candida albicans SC5314
Database: Gene Ontology annotations
Description: Any process that modulates the frequency, rate or extent of gene expression. Gene expression is the process in which a gene's coding sequence is converted into a mature gene product (protein or RNA).
Identifier: GO:0010468
Parent terms: is a regulation of macromolecule biosynthetic process
Regulates: regulates gene expression
Child terms with annotated genes: regulation of DNA-templated transcription (400); post-transcriptional regulation of gene expression (56); positive regulation of gene expression (15); negative regulation of gene expression (116); regulation of heterochromatin formation (4); epigenetic regulation of gene expression (53); regulation of RNA splicing (5); regulation of mRNA catabolic process (27); regulation of mitochondrial gene expression (8); regulation of rRNA processing (1)
Aspect: biological process
Further genes annotated only to more specific terms: 528
Evidence codes: IBA biological aspect of ancestor; IEA electronic annotation; IMP mutant phenotype

Genes annotated directly (2):
- CAALFM_C407220CA (cohesin-loading factor complex subunit): acts upstream of or within, IEA
- HBR1 (nucleoside-triphosphatase): acts upstream of or within, IMP PMID:21372131; IMP PMID:15189997

Genes annotated directly: involved in, IBA (4):
- CAALFM_C107960WA (uncharacterized protein)
- CAALFM_C402570CA (uncharacterized protein)
- CAALFM_C402690WA (uncharacterized protein)
- SLR1 (Slr1p)
